# GABA aminotransferase deficiency

Organism: Xenopus tropicalis
Source: Alliance of Genome Resources disease annotations
Evidence codes: IEA electronic annotation

A gamma-amino butyric acid metabolism disorder that is characterized by a defect in the gene coding for gamma-aminobutyrate transaminase, which is responsible for catabolism of gamma-aminobutyric acid (GABA), an important, mostly inhibitory neurotransmitter in the central nervous system, into succinic semialdehyde.

Associated genes (1):
- abat (4-aminobutyrate aminotransferase): implicated via orthology, IEA based on ABAT (Hsa)

Identifier: DOID:0060174
Synonyms: 4 alpha aminobutyrate transaminase deficiency; GABA-transaminase deficiency; Gamma aminobutyrate transaminase deficiency; gamma aminobutyric acid transaminase deficiency; gamma-amino butyric acid transaminase deficiency
Parent terms: is a gamma-amino butyric acid metabolism disorder; is a amino acid metabolic disorder
